eye diseases; hypersensitivity; respiratory tract diseases
Homo sapiens, Harmonizome dataset GAD Gene-Disease Associations

disease cluster belonging to disease group vision (Genetic Association Database)

Set type: disease
Association: gene-disease associations curated from genetic association studies
Measurement: genetic association by data aggregation from genome-wide association and other genetic association studies

Genes (11):
CCL5, CYP1A1, GSTM1, GSTM3, GSTP1, GSTT1, HLA-DQB1, MPO, NAT1, SULT1A1, TNF
